Relations of Homo sapiens SHISA3 in curated interaction databases, through Pathway Commons

SHISA3 interacts with ANKLE2 (BioGRID) [PMID 33961781]; ANKRD46 (IntAct/BioGRID) [PMID 32296183]; AXL (BioGRID) [PMID 33961781]; BMP2K (IntAct) [PMID 35452674]; BMPR1A (BioGRID) [PMID 33961781]; BSCL2 (BioGRID) [PMID 33961781]; CLDN11 (IntAct/BioGRID) [PMID 32296183]; CMTM7 (IntAct/BioGRID) [PMID 32296183]; CTPS2 (BioGRID) [PMID 33961781]; DCAKD (BioGRID) [PMID 33961781]; DDR1 (BioGRID) [PMID 33961781]; MAL (IntAct/BioGRID) [PMID 32296183]; MEOX2 (BioGRID) [PMID 32296183]; MYADM (BioGRID) [PMID 33961781]; PKMYT1 (BioGRID) [PMID 33961781]; PNMA1 (IntAct/BioGRID) [PMID 25416956]; POM121 (BioGRID) [PMID 33961781]; POM121C (BioGRID) [PMID 33961781]; PTGES2 (BioGRID) [PMID 33961781]; RPUSD2 (BioGRID) [PMID 33961781]; SARM1 (BioGRID) [PMID 33961781]; TEX264 (BioGRID) [PMID 33961781]; TGFBR3 (BioGRID) [PMID 33961781]; TMEM147 (IntAct/BioGRID) [PMID 32296183]; TRIP6 (BioGRID) [PMID 33961781].
SHISA3 interacts with TRMT61B (BioGRID) [PMID 33961781]; TWNK (BioGRID) [PMID 33961781]; ZNF316 (BioGRID) [PMID 33961781]; ZNF444 (BioGRID) [PMID 33961781]; ZNF579 (BioGRID) [PMID 33961781]; ZNF696 (BioGRID) [PMID 33961781]; ZNF852 (BioGRID) [PMID 33961781]; ZYG11B (BioGRID) [PMID 33961781].